# M16.72

Organism: Homo sapiens
Source: BloodGen3 blood transcription modules
Method: co-expression across 16 blood transcriptome conditions

Genes (30):
- ADAT3 (adenosine deaminase tRNA specific 3)
- ADCY9 (adenylate cyclase 9)
- AEBP1 (AE binding protein 1)
- ATAD3A (ATPase family AAA domain containing 3A)
- BRF1 (BRF1 general transcription factor IIIB subunit)
- CCL28 (C-C motif chemokine ligand 28)
- CYP2S1 (cytochrome P450 family 2 subfamily S member 1)
- DDX11 (DEAD/H-box helicase 11)
- FAAH (fatty acid amide hydrolase)
- GPC2 (glypican 2)
- GSTM2 (glutathione S-transferase mu 2)
- LDOC1 (LDOC1 regulator of NFKB signaling)
- LENG8 (leukocyte receptor cluster member 8)
- LOC283871
- LOC653583
- LOC732075
- LRRC45 (leucine rich repeat containing 45)
- PKD1 (polycystin 1, transient receptor potential channel interacting)
- PLXNA3 (plexin A3)
- PPP2R3B (protein phosphatase 2 regulatory subunit B''beta)
- SCLY (selenocysteine lyase)
- TBL3 (transducin beta like 3)
- TJP3 (tight junction protein 3)
- TLR9 (toll like receptor 9)
- TMEM143 (transmembrane protein 143)
- TOE1 (target of EGR1, exonuclease)
- TRMT61A (tRNA methyltransferase 61A)
- TUBGCP6 (tubulin gamma complex component 6)
- UBTF (upstream binding transcription factor)
- ZNF775 (zinc finger protein 775)

Module aggregate: A4
